Relations of Saccharomyces cerevisiae ORC6 in curated interaction databases, through Pathway Commons

ORC6 interacts with CCR4 (BioGRID) [PMID 29158339]; CDC21 (IntAct) [PMID 23851460]; CDC6 (IntAct/BioGRID) [PMID 18647841, 22405012, 23851460, 26456755, 28191893]; CHL1 (BioGRID) [PMID 20980819]; DBF4 (BioGRID) [PMID 12441400]; HAT1 (IntAct/BioGRID) [PMID 16554755, 17880717]; LSM12 (IntAct/BioGRID) [PMID 16554755]; MCM2 (IntAct/BioGRID) [PMID 23851460, 28191893]; MCM3 (IntAct) [PMID 23851460]; MCM5 (IntAct) [PMID 23851460]; MCM6 (IntAct) [PMID 23851460]; MCM7 (IntAct) [PMID 23851460]; NAB2 (BioGRID) [PMID 19840948]; ORC1 (IntAct/BioGRID) [PMID 7585959, 11805826, 12110181, 16429126, 16554755, 17880717 and 7 more]; ORC2 (IntAct/BioGRID) [PMID 11805826, 16429126, 16554755, 17825065, 17880717, 18647841 and 5 more]; ORC3 (IntAct/BioGRID) [PMID 16429126, 16547092, 16554755, 17825065, 17880717, 18006685 and 4 more]; ORC4 (IntAct/BioGRID) [PMID 16429126, 16554755, 17880717, 18647841, 22405012, 23851460]; ORC5 (IntAct/BioGRID) [PMID 16429126, 16554755, 17825065, 17880717, 18006685, 18647841 and 2 more]; PAB1 (IntAct) [PMID 16429126]; RPF2 (IntAct/BioGRID) [PMID 16554755]; RRS1 (IntAct/BioGRID) [PMID 16554755]; SSA1 (IntAct) [PMID 19536198]; SSA2 (IntAct) [PMID 16429126, 19536198].
ORC6 is in a complex with ORC1 (IntAct) [PMID 14681455]; ORC2 (IntAct) [PMID 14681455]; ORC3 (IntAct) [PMID 14681455]; ORC4 (IntAct) [PMID 14681455]; ORC5 (IntAct) [PMID 14681455].